Gene set: Lymphoid Leukemia
Species: Homo sapiens
Database: Harmonizome dataset DisGeNET Gene-Disease Associations
Link: https://www.disgenet.org/browser/0/1/0/C0023448
Set type: disease
Association: gene-disease associations curated from genetic association studies
Measurement: genetic association by data aggregation from genome-wide association and other genetic association studies

Genes (267):
SELPLG, GSTK1, PSMB6, CD44, NUP98, COL18A1, NPM1, IRX3, TRPV2, RAG1, ABCC8, ELP2, KIT, KDM2B, EBP, BCR, LEF1, ZEB2, TMEM132D, UHRF1, LOC102724971, DERL1, PTPRC, IPCEF1, MSH6,
CD34, MLH1, SOX11, BACH2, PAX5, NOTCH2, MME, HSP90AA1, CD58, MYC, NOTCH3, GRB2, YY1, EIF2AK2, POMC, GLIS2, PTPN11, AKT1, ATG5, ABCB1, CSF3R, PRMT5, BLNK, EVPL, FCER2,
TRIM33, TP53, NKX3-1, SPG7, TPMT, NOL3, KMT2A, S100A8, IGH, SIAH2, GFI1, TRIM13, SLC25A21, NR3C1, EPHA1, ERG, CTSG, ABCC11, SIX6, TRG, ETV6, CTLA4, MPO, SERPINE1, VPREB1,
TLR9, B3GAT1, PTEN, STAT3, BMI1, CDX2, TARP, KRT20, IL11, MECOM, IGF1R, SPP1, DNTT, ATN1, CD40, PGP, LMO2, IL1B, MAPK3, IL24, ROPN1L, NRAS, FBXW7, IGF1, RPS14,
MDM2, PRTN3, C3, TBC1D9, CDKN2B, PPARA, MTHFR, AICDA, EIF4E, MTAP, CNTNAP1, GATA3, GATA1, CTTN, CLPTM1L, ETS1, JAK2, CSF1R, ZEB1, DLL1, KRT7, TLR4, FLT3, TNFSF13, TERT,
SIRT1, HPSE, CSF3, ATP11A, FGFR1, PLD2, CTDSPL, TBL1XR1, NR2E1, CXCR4, WT1, TRPV1, CSF2, E2F1, ZFP36L2, ALK, SMPD3, CD38, CMPK2, MS4A1, WNT9A, FBXW11, ARR3, AMPD1, LYL1,
ODC1, TLX3, AFF4, CDKN2A, OPN1SW, C11orf65, EZH2, MPL, DOCK8, CASR, IL16, ANPEP, LOC102723407, TYK2, TLX1, IKZF1, ASIP, IL3RA, GFER, PRKAR1A, ENG, FDPS, ASPM, NT5C2, TCF3,
BTK, ZNF384, POT1, CXCL8, HOXC5, RUNX1T1, PDLIM7, CD36, A1CF, CASP10, RBPJ, TP53BP2, NR1I3, MYOD1, TNF, LCK, ASPA, PDK3, KLRK1, SLCO6A1, WWOX, ITGAM, CASP8, PDGFRA, COMMD3-BMI1,
PTGS2, QRSL1, IFNB1, IGFBP7, MYCN, MAP3K7, BUB1, IL10, IL3, CD52, LYN, MAP2K1, FOXO3, IL6, CDK2, ABL1, NOTCH1, GCSAM, RUNX1, WNT3A, IL2RA, SYK, TAL1, RAP1GDS1, KLRC4-KLRK1,
MXD1, AXL, SERPINA6, SH2B3, STAT5A, FMN2, CD19, ITPR1, ZAP70, PDIK1L, ISG20, ATM, BAALC, ASPG, GML, UCN, CXCL12, CFLAR, NFIL3, CD22, STAT5B, CEBPA, BCL2, GGPS1, PBX1,
PLAT, HPGDS, MERTK, MYADM, MDK, IL15, RCSD1, CEACAM1, CXADR, ZFP36L1, EPHA3, FES, TFIP11, PTN, BCL6, SCLY, ITGA4
